Disease: MAST syndrome
Species: Homo sapiens
Database: Alliance of Genome Resources disease annotations
Description: A hereditary spastic paraplegia associated with dementia.
Identifier: DOID:0060245
Synonyms: autosomal recessive spastic paraplegia 21; autosomal recessive spastic paraplegia type 21; hereditary spastic paraplegia 21; SPG21
Parent terms: is a dementia; is a syndrome; is a hereditary spastic paraplegia
Evidence codes: IAGP association of genotype and phenotype; IEA electronic annotation

Associated genes (1):
- SPG21 (SPG21 abhydrolase domain containing, maspardin): implicated via orthology, IEA based on Spg21 (Mmu) | implicated, IAGP
